Organism: Homo sapiens
Source: Probes & Drugs

Targets (4):
- LEF: biochemical pActivity 5.3
- POLB (DNA polymerase beta): biochemical pActivity 4.05
- FTL (ferritin light chain): biochemical pActivity 5.25
- LMNA (lamin A/C): biochemical pActivity 4.9

Compound: WAY-297239
